Organism: Homo sapiens
Source: Enrichr library DSigDB
Set type: genes related to a drug: targets, kinase assay hits, perturbation signatures and literature links
Resource: http://tanlab.ucdenver.edu/DSigDB/DSigDBv1.0/

Genes (22):
RBBP8 POLK DCT HPGD PLA2G1B POLI POLH PAFAH2 FGF22 FEN1 NOS2 VCP MAPT MCL1 PLA2G7 PPP1CA ATG4B TYR PAFAH1B2 PTGS2 CYP1B1 PAFAH1B3

Set: Amentoflavone CTD 00000591
